Organism: Schizosaccharomyces pombe
Source: PomBase single-locus phenotype annotations

Genes whose perturbation gives this phenotype (7):
- smc6 (Smc5-6 complex SMC P-loop ATPase subunit Smc6): rad18-X (unknown, Not assayed or wild type, cell growth assay) PMID:9658208
- rad15 (transcription factor TFIIH complex subunit Rad15): rad5-158 (unknown, Not assayed or wild type, cell growth assay) PMID:9658208
- rad8 (ATP-dependent chromatin remodeller/ubiquitin-protein ligase E3 Rad8): rad8-190 (unknown, Not assayed or wild type, cell growth assay) PMID:9658208
- rad3 (ATR checkpoint kinase Rad3): rad3-136 (unknown, Not assayed or wild type, cell growth assay) PMID:9658208
- rad17 (RFC-like checkpoint protein Rad17): rad17-W (unknown, Not assayed or wild type, cell growth assay) PMID:9658208
- rhp6 (ubiquitin-conjugating enzyme E2 2): rad6-165 (unknown, Not assayed or wild type, cell growth assay) PMID:9658208
- rad1 (checkpoint clamp complex protein Rad1): rad1-1 (unknown, Not assayed or wild type, cell growth assay) PMID:9658208; rad19-M9 (unknown, Not assayed or wild type, cell growth assay) PMID:9658208

Phenotype: sensitive to triplatin tetranitrate
A phenotype observed in the vegetative growth phase of the life cycle in which cells show increased sensitivity to triplatin tetranitrate (also called BBR 3464). Cells stop growing (and may die) at a concentration of triplatin tetranitrate that allows wild type cells to grow.
Identifier: FYPO:0004407
Synonyms: hypersensitive to triplatin tetranitrate; sensitive to BBR 3464; sensitive to triplatin tetranitrate during vegetative growth
Parent terms: is a increased sensitivity to chemical during vegetative growth
